Organism: Mus musculus
Source: MSigDB 2026.2.Mm, GO biological process

Members (10):
- Il4i1 (interleukin 4 induced 1)
- Kynu (kynureninase)
- Kmo (kynurenine 3-monooxygenase)
- Kyat3 (kynurenine aminotransferase 3)
- Tdo2 (tryptophan 2,3-dioxygenase)
- Ido1 (indoleamine 2,3-dioxygenase 1)
- Ido2 (indoleamine 2,3-dioxygenase 2)
- Haao (3-hydroxyanthranilate 3,4-dioxygenase)
- Afmid (arylformamidase)
- Acmsd (amino carboxymuconate semialdehyde decarboxylase)

Gene set: GOBP_L_TRYPTOPHAN_CATABOLIC_PROCESS
L-tryptophan catabolic process
Exact source: GO:0006569
